PDGFRB (Homo sapiens): relations recorded in MSigDB transcription factor motif sets

PDGFRB has its expression controlled by BPTF; CEBPA; EGR2; ETS2; FOXO3; FOXO4; IRF1; JUN; OR5I1; POU2F1; STAT6.